# photosensitive trichothiodystrophy 2

Organism: Xenopus tropicalis
Source: Alliance of Genome Resources disease annotations
Evidence codes: IEA electronic annotation

A photosensitive trichothiodystrophy that has material basis in homozygous or compound heterozygous mutation in the ERCC3 gene on chromosome 2q14.3.

Associated genes (1):
- ercc3 (excision repair cross-complementation group 3): implicated via orthology, IEA based on ERCC3 (Hsa)

Identifier: DOID:0111869
Synonyms: TTD2
Parent terms: is a autosomal recessive disease; is a photosensitive trichothiodystrophy
